# Retinal Dystrophy with or without Macular Staphyloma

Organism: Homo sapiens
Source: Rat Genome Database disease ontology annotations
Evidence codes: IAGP association of genotype and phenotype

Genes annotated directly (1):
- CFAP410 (cilia and flagella associated protein 410): IAGP from ClinVar; IAGP from OMIM; IAGP from ClinVar PMID:17576681; 3 more

Identifier: DOID:9007941
Synonyms: RDMS; retinal dystrophy with macular staphyloma
Parent terms: is a fundus dystrophy
